Organism: Homo sapiens
Source: ChEA3 tissue library, osteoblast
Content: genes co-expressed with the factor in samples of this tissue

Co-expressed genes (300):
HOXD10, HOXA11, TPM3P8, HOXA10, DENND10P1, HOXA13, NUS1P1, EEF1A1P12, RP11-483K5.2, HOXA9, HOXD11, RPS4XP11, SOX13, STMN2, HOXD4, JSRP1, ZBTB7A, RP4-576H24.4, MGST1, KB-1683C8.1, HAND2, RP11-255I10.1, IQCJ-SCHIP1, RP11-77K12.1, IFITM2,
HOXD8, RP11-544O24.2, NDUFC2-KCTD14, RP11-1223D19.2, HSBP1L1, RP11-439L8.2, CTF1, AC009336.19, RP3-507I15.1, BTBD2, AC003006.7, PARP1P1, EEF1A1P16, FTH1P23, RP11-253E3.1, HOXD3, TMEM204, IGFBP6, RP11-144C15.2, MTND4P12, SRGAP1, RPS2P48, NFIC, CD99, CLEC14A,
RP11-324J13.1, RPS7P8, RPL5P22, AK2P2, RP11-810P12.1, EVA1C, ARID3A, FTH1P3, HSPA2, RNASET2, RP11-78H18.2, PCOLCE, CNN2P4, SNX19P3, RP11-255B23.1, HS3ST4, ELL2, RPL36AP55, EEF1A1P14, RP1-37E16.12, HNRNPA1P52, THRAP3P1, SUCLA2P1, SERPINB7, FTH1P15,
GPX3, CITED2, SVEP1, EEF1A1P38, LDHAP7, TCEA1P2, RP11-889L3.4, CILP, PPARG, RP11-762I7.5, TSPAN4, FAM86B1, TCEA3, RP11-404P21.8, PTX3, EEF1A1P4, FAM86FP, TMEM240, TIMP4, RP11-231C18.3, BMS1P15, CAT, RP11-665C16.9, DKK1, TOB2,
HNRNPDP1, CPM, GOLGA6L11P, AC069368.3, FABP4, AC066615.1, AC006486.9, AKR1C2, EEF1A1P11, BNIP3P1, MME, CST3, AC104843.3, FTH1P4, MAPK3, RPS20P22, SDF4, HOXC11, LHX9, MLLT1, ZNF804A, RP1-317E23.6, WASH7P, CTD-3107M8.2, C15orf61,
RP11-386G11.11, RP13-88F20.1, KLHL29, TRNP1, PODNL1, LAMA2, RPSAP7, RP11-671M22.4, PSMC1P8, NR2F1, RP11-158C21.3, AC104534.3, RPL36A-HNRNPH2, CDH20, CH507-396I9.7, CACNB2, ANG, RP11-627K11.1, EEF1A1P10, IGF2BP2, ANGPT1, TNFSF12, SAFB2, SLPI, CCDC85A,
GPR153, RASL10B, ATP8B4, RP11-83M16.3, RPL10AP5, RPL10P3, RP11-934B9.3, KMT5AP1, CLIP3, EEF1A1P8, RP1-179P9.3, BICRA, TNFRSF1A, SLC7A5P2, SBNO2, CTD-2021A8.3, RNASEK-C17orf49, LDOC1, IL7R, PITX1, KCNK1, VEGFC, UBXN6, KIAA2013, HS3ST3A1,
CCDC102A, FKBP5, MTND4P21, RPL10AP2, PHF21A, RP11-334L9.1, GRIA1, HK2P1, CFD, RP11-598P20.5, RIN2, RP11-146N23.1, RP11-474G23.1, AC009065.1, POM121L3P, ZNF865, HNRNPA1P32, ACVRL1, SCARF2, MMP7, FAM20A, CDIPT, FBXL12, BCRP1, RP11-231C14.4,
KIZ, AC098614.2, RAPGEF3, RPS4XP22, AC005229.5, MTCO3P18, CSF1, RP11-364L4.1, MYPOP, PNMA8B, RPL23AP58, PRG4, CNN2P1, FOXO1, DRD4, HOXD1, CRTC1, GPX1P2, RPSAP49, MOSPD3, PIK3R1, RP11-193H5.2, RP11-261C10.7, CEBPD, EFS,
MYPN, C4B, MTND2P16, URB1, RP11-12M9.3, NPIPA7, IMPA2, ACSS1, AC234582.2, ELFN2, THBS4, SLC26A6, FMO4, PNPLA2, RPL17P22, GRAMD1A, TBX2, RP11-60C6.5, HSPB6, PTMAP5, PARP4P2, DNAJC4, RXFP2, SCUBE2, RP11-234A1.1,
ACVR1B, RP4-575N6.2, SRPX, TBL1X, ZBTB16, AC019097.7, PSG4, HIC1, CTD-2014B16.2, ECHDC3, HNRNPKP2, USF2, OGFOD3, RP11-104D3.2, RHOT1P3, HCLS1, CRABP2, ZC3H4, OSBPL5, KCNE3, ADAMTSL4, FAM86HP, SOX12, ALDH1A2, IER5,
EEF1A1P5, CTC-435M10.3, NCBP2L, RP4-792G4.3, FMO1, OXT, CIDEC, RPL13AP23, CTD-3074O7.11, SCARA5, FTLP3, ITGB1P1, PFN1P1, RP11-618P17.4, CYP4F27P, EXTL2P1, RP11-430A19.2, NCK2, TMEM196, ANGPTL7, SSTR5, FOXI3, MKNK2, RPS26P11, PPIAP11

Transcription factor: HOXD9 (homeobox D9)
